NONHSAG011960
Homo sapiens, miEAA, NPInter mature

microRNAs (3):
hsa-miR-10a-3p, hsa-miR-485-3p, hsa-miR-6884-5p
